GO term: virus maturation
Species: Mus musculus
Database: Gene Ontology annotations
Description: The refolding and structural rearrangements of virion parts to transition from the intermediate virion to the more mature virion. Maturation usually involves proteolysis events and changes in the folding of the virion proteins. Can occur inside the host cell or after release.
Identifier: GO:0019075
Synonyms: viral maturation
Parent terms: is a viral process; part of viral life cycle
Aspect: biological process
Evidence codes: IBA biological aspect of ancestor; IEA electronic annotation; ISO sequence orthology

Genes annotated directly (2):
- Mvb12b (multivesicular body subunit 12B): involved in, IBA; IEA; ISO
- Mvb12a (multivesicular body subunit 12A): involved in, IBA; IEA; ISO
